GO term: facultative heterochromatin formation
Species: Gallus gallus
Database: Gene Ontology annotations
Description: The compaction of chromatin into a conformation that is refractory to transcription but that can be converted to euchromatin and allow transcription in specific contexts. These can be temporal (e.g., developmental states or specific cell-cycle stages), spatial (e.g., nuclear localization changes from the center to the periphery or vice versa due to exogenous factors/signals), or parental/heritable (e.g., monoallelic gene expression). In metazoa, this involves the methylation of histone H3K27, and in certain cases methylation of H3K9. On the other hand, in unicellular eukaryotes, only methylation of H3K9 is involved and H3K27 is not methylated.
Identifier: GO:0140718
Synonyms: facultative heterochromatin assembly; fHC assembly
Parent terms: is a heterochromatin formation
Child terms with annotated genes: rDNA heterochromatin formation (4)
Aspect: biological process
Evidence codes: IEA electronic annotation

Genes annotated directly: involved in, IEA (4):
EED, JARID2, KDM5A, SUZ12

Further genes annotated to more specific terms (4):
- BEND3 (BEN domain containing 3)
- SIRT1 (sirtuin 1)
- SIRT2 (sirtuin 2)
- SMARCA5 (SWI/SNF related, matrix associated, actin dependent regulator of chromatin, subfamily a, member 5)
